ODF2L
Homo sapiens, miEAA, NPInter mature

microRNAs (19):
- hsa-miR-3121-3p
- hsa-miR-181d-5p
- hsa-miR-331-3p
- hsa-miR-944
- hsa-miR-4314
- hsa-miR-374b-3p
- hsa-miR-302c-3p
- hsa-miR-148b-3p
- hsa-miR-664a-3p
- hsa-miR-4262
- hsa-miR-148a-3p
- hsa-miR-181b-5p
- hsa-miR-181c-3p
- hsa-miR-4323
- hsa-miR-126-3p
- hsa-miR-181a-3p
- hsa-miR-876-3p
- hsa-miR-374a-3p
- hsa-miR-590-3p
